ribosomal protein S6 kinase activity
Macaca mulatta, Gene Ontology annotations

Catalysis of the reaction: ribosomal protein S6 + ATP = ribosomal protein S6 phosphate + ATP.

Identifier: GO:0004711
Parent terms: is a protein serine/threonine kinase activity
Aspect: molecular function
Evidence codes: IBA biological aspect of ancestor; IEA electronic annotation

Genes annotated directly (4):
- RPS6KA1 (ribosomal protein S6 kinase A1): enables, IBA
- RPS6KA2 (ribosomal protein S6 kinase A2): enables, IEA; IBA
- RPS6KA3 (ribosomal protein S6 kinase A3): enables, IBA
- RPS6KA6 (ribosomal protein S6 kinase A6): enables, IBA
